# abnormal blood cell morphology

Organism: Mus musculus
Source: Mouse Genome Informatics, Mammalian Phenotype annotations of single-gene genotypes
Further genes annotated only to more specific terms: 2908

any structural anomaly of cells found in the blood

Genes whose perturbation gives this phenotype (1):
- Abcb10 (ATP-binding cassette, sub-family B member 10): Abcb10<tm1.2Tafu>/Abcb10<tm1.2Tafu> PMID:24421385

Identifier: MP:0013657
Parent terms: is a abnormal hematopoietic cell morphology
Child terms with annotated genes: abnormal granulocyte morphology (817); abnormal erythrocyte morphology (1640); abnormal platelet morphology (600); abnormal hemopoiesis (848)
